# positive regulation of toll-like receptor 7 signaling pathway

Organism: Rattus norvegicus
Source: Gene Ontology annotations
Aspect: biological process
Evidence codes: IEA electronic annotation; ISO sequence orthology; ISS sequence or structural similarity

Any process that activates or increases the frequency, rate, or extent of toll-like receptor 7 signaling pathway.

Genes annotated directly (6):
- Ddx3x (DEAD-box helicase 3, X-linked): involved in, ISO
- Ptpn22 (protein tyrosine phosphatase, non-receptor type 22): involved in, ISO
- Rsad2 (radical S-adenosyl methionine domain containing 2): involved in, ISS; ISO
- Slc15a4 (solute carrier family 15 member 4): involved in, ISS; ISO
- Tasl (TLR adaptor interacting with endolysosomal SLC15A4): involved in, IEA; ISO
- Treml4 (triggering receptor expressed on myeloid cells-like 4): involved in, ISO

Identifier: GO:0034157
Synonyms: positive regulation of TLR7 signaling pathway; positive regulation of toll-like receptor 7 signalling pathway
Parent terms: is a regulation of toll-like receptor 7 signaling pathway; is a positive regulation of pattern recognition receptor signaling pathway; is a positive regulation of intracellular signal transduction
Regulates: positively regulates toll-like receptor 7 signaling pathway
